GO term: chorismate mutase activity
Species: Saccharomyces cerevisiae S288C
Database: Gene Ontology annotations
Description: Catalysis of the reaction: chorismate = prephenate.
Identifier: GO:0004106
Parent terms: is a intramolecular transferase activity
Aspect: molecular function
Evidence codes: EXP inferred from experiment; IBA biological aspect of ancestor; IDA direct assay; IEA electronic annotation; RCA reviewed computational analysis

Genes annotated directly (1):
- ARO7 (chorismate mutase ARO7): enables, IDA PMID:10428795; IDA PMID:10894726; IDA PMID:2187528; EXP PMID:2646272; 9 more
